Organism: Caenorhabditis elegans
Source: WormBase anatomy annotations

Genes expressed here (14):
- frpr-4 (G-protein coupled receptors family 1 profile domain-containing protein): WBPaper00048822
- jph-1 (Junctophilin-1): WBPaper00061313
- prmt-1 (Protein arginine N-methyltransferase 1): WBPaper00044350 | enriched, WBPaper00037950
- mak-1 (MAP kinase-activated protein kinase mak-1): WBPaper00046636
- ced-5 (Dedicator of cytokinesis protein 1): WBPaper00055790
- set-18 (Histone-lysine N-methyltransferase set-18): WBPaper00053790 | enriched, WBPaper00037950
- miro-1 (Mitochondrial Rho GTPase 1): WBPaper00049422
- sup-12 (RRM domain-containing protein): enriched, WBPaper00051245; WBPaper00061340
- lect-2 (Leukocyte cell-derived chemotaxin-2 homolog): WBPaper00049906 | enriched, WBPaper00037950
- lir-3 (Transcription factor lir-3): WBPaper00041419
- F46C8.3 (US6): enriched, WBPaper00037950; WBPaper00051245; WBPaper00061340
- ced-1 (Cell death abnormality protein 1): WBPaper00055790
- unc-120 (Serum response factor homolog): WBPaper00041419 | enriched, WBPaper00037950; WBPaper00061340
- fer-1 (C2 domain-containing protein;Sperm vesicle fusion protein fer-1): WBPaper00035197

Genes expressed here: enriched, WBPaper00037950 (1317):
fbxa-115, C13A2.11, hap-1, C27D8.4, lin-56, F49E8.7, wago-5, T02H6.1, Y94H6A.5, F35F10.4, F20D6.2, C29G2.2, R08D7.4, CD4.11, aakg-3, Y113G7A.14, K07F5.16, oig-4, idhg-2, C07E3.9, lron-15, cerk-1, exos-2, C37C3.1, W05H12.2,
nsun-2, rbm-34, T28A11.19, Y102A5C.27, tsp-8, ccdc-55, cra-1, mrps-2, fkb-8, F52C9.3, F45F2.10, F23D12.7, slc-5A12, athp-1, frh-1, vrk-1, K12H6.10, rpoa-1, egal-1, Y51A2A.12, Y71H2B.4, elpc-3, ser-6, K09A9.6, C17G10.1,
pfd-3, F10G2.2, C33D9.8, T10F2.2, haf-2, unc-58, F02C9.1, twk-43, mrps-18B, mps-3, K07A1.10, Y52D5A.1, cyh-1, ddx-52, F08F3.6, ubh-3, nsy-7, C14A6.13, F27C8.2, W08F4.12, deps-1, vsra-1, D2092.4, F43G9.4, emb-9,
unc-87, paxt-1, Y54H5A.2, W02D3.12, hda-11, npp-2, mrps-11, lec-5, T09B4.3, ran-2, Y53H1B.2, cmtr-2, D1007.4, mmcm-1, sacy-1, ulp-3, F38A6.5, F53A2.9, ZC239.5, lsm-7, T24A6.7, twk-28, yju-2, VC5.2, Y48G10A.2,
C25H3.3, fem-1, F41G4.8, usip-1, C49H3.4, trmt-10A, tmd-2, K07A1.6, clec-193, W04E12.4, cct-3, rpac-19, sid-5, C34E10.10, ark-1, tftc-5, ilys-2, tric-1B.1, B0391.10, D1025.10, rad-50, jmjd-1.2, F30A10.3, pals-25, best-23,
F19C7.8, col-12, C14A6.6, fipr-17, rnt-1, pqn-48, mrpl-28, upb-1, rrf-2, F10G2.1, nmad-1, insc-1, snu-23, mrpl-41, ddx-17, fbxa-80, T24H7.2, ceh-99, pcyt-2.2, pro-2, btb-4, Y66D12A.10, gst-30, tbce-1, C07H6.2,
npp-14, F35A5.1, Y52B11A.10, W02B8.1, T14B4.1, krr-1, mab-5, col-99, grwd-1, nola-3, F31E9.6, Y45G5AM.6, Y47D3A.21, strl-1, hsp-12.3, VY10G11R.2, lgc-34, C06C3.7, C50F4.4, K09F5.6, K06H7.2, cpna-1, col-145, ttr-17, tag-273,
cest-16, ngp-1, perm-4, F53F4.16, R08E5.4, unc-29, dmd-3, B0207.10, lin-39, F32D8.4, F46F11.8, ttr-25, spsb-1, pgs-1, Y41C4A.9, uev-3, cnc-5, C23G10.5, F23D12.8, CD4.1, Y40B10B.1, sur-6, slc-25A26, cir-1, gmn-1,
pals-27, F13G3.12, F01F1.11, zig-1, F33D4.4, T28A11.13, arch-1, B0563.1, C30F2.5, tre-3, unc-103, T11F9.7, rpom-1, penr-1, srp-8, ttr-10, D2096.7, Y66D12A.8, ZK593.2, F08D12.7, dpf-1, T13F2.9, F13E9.16, suf-1, C46C11.3,
F22D6.8, cln-3.3, usp-48, let-756, D1025.1, vrp-1, T05G5.1, E03H12.7, Y105C5A.14, uig-1, mog-7, B0310.3, Y38H8A.4, hyls-1, C12D12.3, uvs-1, fbxl-4, scrm-5, pat-3, K12H6.5, gld-1, npp-1, C30F12.2, mpst-1, clpp-1,
ttn-1, C50F4.12, C17H12.10, pals-38, K10C3.5, R151.1, Y4C6B.7, T04B2.8, math-1, sfrp-1, rrp-1, pfn-3, C15C8.7, lido-12, F21D9.4, mdt-27, clec-259, C44B11.6, lelo-1, F40H3.3, nspe-3, Y57G11C.41, D1086.2, T20D4.9, pat-6,
sgca-1, ZK1098.11, C10G8.8, vig-1, asna-1, dkc-1, eef-1B.2, Y39B6A.37, mlc-1, lido-8, F36H12.5, F22E5.6, R07B1.5, M01G12.9, clc-9, D1086.12, K10H10.5, Y75B8A.7, W04G5.7, adsl-1, Y5F2A.3, metl-18, tric-1B.2, dli-1, F36D4.6,
F36A2.2, C53A5.9, Y49F6B.2, snf-11, C09D4.1, R05D7.1, sdz-3, nhr-154, F22E5.9, C14H10.2, tln-1, F46C5.6, ccdc-47, rog-1, zig-12, fbxa-67, Y47D7A.2, fbxa-64, unc-112, R02F2.7, W04E12.3, M162.6, trd-1, C14C10.2, K02F3.2,
F49F1.14, dnj-23, C49G7.12, gur-4, H20J04.9, alkb-8, samp-1, mrpl-46, mtr-4, Y71F9AL.1, ppt-1, F08G5.3, elp-1, C23G10.7, C33F10.11, B0507.8, dis-3, exc-13, Y110A2AL.6, nhl-1, osg-1, egl-20, ZK546.4, F56F10.2, mdmh-35,
gtf-2H1, C36B1.14, smn-1, tag-348, aatf-1, ekl-1, prcc-1, clic-1, ceh-41, ZK262.4, twk-42, gtf-2F1, nlp-29, F53A3.7, ZK632.11, xpg-1, cpg-9, znf-593, T12A7.6, Y47H10A.4, C14C6.12, osta-2, T10G3.1, sesn-1, grp-1,
srlf-36, F28F8.7, alh-12, unc-15, F23B12.7, W04G3.12, F25H8.2, clec-238, Y34B4A.7, Y69H2.15, unc-94, cul-6, F36F2.2, let-2, C47E12.12, clhm-1, Y48G9A.9, Y116A8C.25, unc-97, F08F8.9, ubl-5, fbxa-174, F52G2.3, W02D7.12, EGAP2.2,
Y37D8A.2, fbl-1, Y53C10A.6, B0379.1, Y71H2AM.1, hsp-12.6, B0001.2, unc-27, kin-35, blos-2, pabp-2, F47C12.7, nol-16, F59C6.3, svh-5, mab-23, tnsl-1, C49C3.8, kxd-1, nst-1, ZK809.8, M142.8, ceh-79, kynu-1, pqn-42,
B0273.1, exos-9, prmt-7, C16C10.8, Y57G7A.3, gldi-4, F02D10.3, chp-1, trpp-5, ctn-1, sbds-1, K07A3.3, B0024.3, elpc-4, Y54E5A.5, W09C5.1, mtcl-1, C18E3.3, T23E7.2, rom-4, ZK262.8, T25B9.8, rfp-1, ZK686.2, lron-12,
EGAP4.1, gbh-2, clec-246, cec-8, F48F7.6, hex-4, calm-1, bath-36, R144.12, R10H1.1, F26A3.1, viro-2, cdc-5L, csn-2, T26C11.3, spp-6, Y47D7A.11, nlp-28, C23H3.5, sftb-2, cpn-3, vep-1, F16H6.4, F07A11.4, C17B7.4,
ZC247.2, M02B7.7, Y41D4B.11, sup-18, F59C12.4, fbxa-167, endu-1, gei-4, sahd-1, baf-1, lbp-2, mlck-1, klp-3, mdt-21, utp-11, tag-278, tbca-1, T22H9.1, eif-6, ampd-1, F35F10.5, dohh-1, F07E5.5, F30A10.9, tbb-6,
Y119C1B.1, T07D4.2, Y43F4B.10, ttx-3, ZK1320.7, ZK849.6, ZK1320.11, haps-1, mttu-1, mpz-5, C35A5.6, uncp-18, F26D11.13, dnj-8, ncbp-1, F55F1.2, T24D5.6, C54G4.9, gkow-1, dmsr-1, W10G6.1, stn-2, dnj-10, C17B7.2, F58E2.3,
spi-4, T20D4.20, T13G4.7, ace-1, K11D12.11, spp-4, C35D10.7, T05F1.13, smg-4, ints-4, T05E7.4, R12E2.6, spon-1, ZK1248.19, nfm-1, C43E11.9, C13C4.7, clc-32, twk-31, cdk-7, F49H12.2, moc-3, skr-17, bath-38, aqp-9,
eif-3.G, Y39B6A.1, cyn-13, fbxc-30, B0205.5, F48F5.6, tmc-2, ndnf-1, atl-1, C02F5.3, ttr-54, mrpl-50, T11B7.2, mrpl-37, F58G1.9, hint-1, T19D2.3, unc-45, ost-1, F54F2.7, deb-1, M04C9.1, ZC374.2, W06G6.10, npr-5,
T22B7.4, btb-14, M03B6.5, K05C4.5, cps-6, popl-5, nol-53, popl-1, F57F4.2, C15B12.8, Y95D11A.3, popl-4, ddx-10, Y66C5A.1, lep-2, F36D1.5, atg-4.2, rsks-1, F20A1.6, W10D9.3, M163.10, rab-21, nssp-85, R02F2.1, lsy-13,
C46G7.2, Y69A2AR.12, M110.3, mig-17, F39F10.5, K12C11.7, abhd-11.2, F10E7.5, Y37F4.4, C06E4.8, C33D9.10, lev-8, tgs-1, F32H2.10, C13F10.1, C03B8.3, psme-3, plag-15, H05C05.2, F01F1.3, Y6E2A.7, Y51H4A.13, nlp-88, T21B10.3, Y43F8B.11,
T21C12.4, C27B7.2, F25B4.4, pat-2, prdx-6, F13D12.10, fbxa-1, Y55F3C.9, grsp-3, daf-6, rcq-5, eif-2Bdelta, F10G8.9, B0025.4, C49C3.7, tif-1A, F47G9.4, gop-2, M03B6.1, aly-1, mys-4, Y54G11A.3, rol-8, anmt-1, F13H10.5,
dcaf-1, ints-9, acr-8, C18G1.1, C37A5.11, fbxc-54, lido-10, cylc-1, metl-5, B0294.3, Y71H2AL.2, F22E5.7, glb-11, F53B1.9, lev-9, T28A11.16, cpsf-3, Y71G12B.3, Y57G7A.11, W03G1.2, gldr-2, tag-18, F56G4.6, F40E3.3, ctsa-1.1,
prp-18, F59A1.6, pmk-1, cri-3, F44G4.3, lgc-35, fln-1, qars-1, php-3, ttll-5, F10E9.4, taf-8, Y39B6A.5, F16B3.3, ZK287.7, cox-17, tut-2, bcs-1, gsnl-1, W02D7.9, C48E7.6, dhp-2, clec-46, sdz-35, unc-93,
acr-15, Y41D4A.7, T07D3.5, K07C11.8, F28F9.2, trt-1, phf-30, fipr-15, tnt-2, Y71F9B.2, Y38H6C.15, R03H10.6, mrps-7, puf-12, K11D12.7, F23D12.4, F53F4.12, Y54G2A.48, erg-28, F29B9.1, T22G5.3, fli-1, F16B4.4, H20J04.4, C48B6.2,
mak-2, C14E2.1, F53F1.6, C37H5.5, D1086.5, Y43B11AR.3, chdp-1, lido-9, T23D8.3, bath-42, rpn-3, rars-2, gldi-1, Y57E12AL.6, ZK795.3, T20D4.13, acr-16, T26G10.1, col-19, Y105E8B.6, B0507.7, nyn-2, asm-1, mce-1, acs-17,
F53A3.1, emg-1, Y24D9A.6, nlf-1, madd-3, F33H2.6, cox-10, F55C12.4, C28H8.3, tsp-11, gst-2, pbo-6, F45E12.5, T20D4.11, frm-3, lin-2, zig-7, C16D9.6, F38C2.7, fbxc-52, ins-15, H34I24.1, C06E2.1, F10E9.5, Y59C2A.1,
sto-5, B0524.6, hsp-12.1, lsm-5, M05D6.2, csq-1, sup-10, C03H5.5, mig-32, mics-1, F35H10.6, T28F3.5, C50B6.3, T02D1.8, C04F5.8, snf-6, byn-1, ola-1, dur-1, tag-151, Y69E1A.1, T13C2.3, sur-5, fbxa-60, mtp-18,
ess-2, Y17G7B.12, F14F8.8, mrpl-32, ZC412.3, pha-1, K07H8.12, crn-5, frg-1, pro-1, glb-8, unc-98, lpd-6, D1022.2, F54E7.9, F58G1.7, npp-12, ncbp-2, pxl-1, C31E10.5, sul-1, E02H1.1, nosr-1, maea-1, islo-1,
F36D3.4, T03G11.9, clec-264, trxr-2, F45H10.5, R05F9.9, acr-23, gba-3, ZK813.4, scpl-1, F44G4.6, sdz-32, ubc-19, ttr-45, lgc-50, C15A11.2, set-27, zzz-1, pbo-5, Y104H12D.2, F35F10.13, syf-1, C04G6.13, F38B2.4, aak-1,
W10C8.5, clec-45, mrps-31, C05G5.7, let-611, csn-1, toe-1, sut-2, T15H9.5, C26E6.12, pqn-65, bath-9, Y47H9B.2, hlh-15, T04H1.5, C10E2.2, mlp-1, F56D6.8, shk-1, fbxb-56, C54E10.6, atg-16.1, rpap-3, F46A8.3, W04A8.4,
F11D11.3, C50F2.4, unc-129, T20B12.3, T20D4.7, prg-1, Y7A5A.2, C39B10.3, B0416.7, vab-15, gst-16, fbxa-97, scl-12, cus-2, sup-9, pgp-8, F32D8.5, C15B12.4, C31E10.6, F44E2.9, C05C8.5, lars-2, inx-18, let-355, Y39H10B.2,
ric-3, W05F2.4, lpd-7, dcaf-13, ZK1127.4, Y44F5A.1, H27M09.5, wdr-12, C30H6.12, ceh-87, hars-1, unc-24, fipr-13, tmem-24, gtap-1, ttll-12, F56D6.6, D2030.11, C33D9.5, Y23H5B.2, E01G4.7, mrps-33, fbxa-150, C08G9.1, lntl-1,
F12E12.6, B0403.6, thn-5, far-6, C27B7.7, K08C7.7, unc-63, F08F3.10, mnat-1, dig-1, nmy-3, F21D5.6, math-32, cel-1, Y65B4BL.3, scpl-4, F58E2.2, cdc-48.3, dmsr-4, aps-3, F21D9.3, Y67D8B.5, fbxa-11, ZK792.7, F35G12.7,
tin-9.2, F17C8.3, glt-4, clec-149, K03H6.4, pro-3, F11D5.6, F41B4.3, swm-1, F40F4.7, C04G6.6, vab-8, ddl-3, xpo-1, ncs-4, tlf-1, C05D11.5, prp-17, gst-24, T28A11.2, srp-5, ZK1307.9, ugt-39, F07C6.6, C30G4.4,
shl-1, Y48G8AL.15, slt-1, drd-10, del-9, Y54G11A.9, F44F1.6, mrp-6, C24H12.4, T20D4.17, srlf-26, ciao-2B, F56A8.4, lev-1, F09B9.4, R13A1.10, arrd-12, rev-1, mrpl-9, pat-4, T20D4.10, Y65B4BL.4, eif-2A, K02E7.12, C26F1.3,
nhr-209, nrf-5, ins-33, droe-8, Y55F3BR.6, F22E12.1, srfb-1, T22C1.6, gyg-1, pqn-80, E01G6.2, Y105C5B.18, dhrr-1, ZK177.9, tag-342, K02B7.3, H32K16.2, plpp-1.2, glrx-10, Y102E9.5, C39B5.6, dpy-20, M01E5.2, nfx-1, chts-1,
C35D6.4, cdk-11.2, gcp-2.1, kvs-5, fask-1, C28D4.10, C23F12.4, twk-24, lron-8, C16C10.4, F17H10.4, T26E3.10, F35B3.7, C07D10.1, ZK945.4, F15D4.5, spot-1, F54B11.9, ccd-5, ttr-36, txbp-3, F10E9.3, T21B6.3, C25E10.10, Y43H11AL.1,
ncs-3, C33F10.1, mrps-5, rpb-4, mdt-10, apn-1, figo-1, Y94H6A.12, gst-4, Y5H2A.4, crn-3, T16H12.3, ZK792.5, F45F2.11, ceh-34, F43G6.4, him-4, D1054.3, flp-10, mlc-3, K08C7.6, T23G11.4, snr-7, C46H11.6, bcat-1,
C34C12.2, F41F3.8, C17B7.3, dnj-3, sde-2, C25F6.1, F43G9.13, eif-4A3, F44G4.1, myo-3, Y54F10BM.12, E01B7.2, set-30, T01C3.2, K02F3.9, mcm-3AP, sqv-8, hzl-1, F33H2.2, K04F10.3, exh-1, rha-2, mrpl-54, vars-1, dnj-24,
ZK688.9, math-29, thum-3, Y23H5B.5, nxt-1, abce-1, K09C6.2, ins-27, fcp-1, R06C7.6, C04F12.8, str-204, Y54F10AR.2, malt-1, F59B1.10, ten-1, twk-12, F39H2.3, T22H2.4, tag-243, icpp-55, lpr-2, T23G7.3, R02E4.2, fndc-1,
pvf-1, ulp-1, T28A11.5, gplb-1, gadr-6, ajm-1, ceh-93, pcp-5, C29F5.1, hrg-9, F22D6.9, T03D3.5, aat-2, set-10, fbxa-163, F20D6.10, nfi-1, fbxa-188, C17C3.5, mau-8, C27H6.9, dhs-17, C27C7.1, ccep-135, nuaf-1,
C44B12.3, F18H3.1, pzls-1, irld-28, Y53H1A.2, dys-1, F46G11.4, sdz-8, Y106G6H.16, C05D11.1, B0280.9, phkg-1, ZK1127.3, F25B5.5, clik-1, ZK1058.9, B0507.6, myo-6, dom-3, nol-14, idpb-3, klp-11, chdh-1, T22C1.9, wars-1,
F26D11.12, glb-20, dlat-2, rtfo-1, W04E12.7, Y50D4A.4, akap-17A, T28A11.6, Y54E10A.10, W06E11.1, C44B12.9, oxy-4, mrpl-20, F47D12.6, D2030.3, R07E5.11, C03H5.3, rpac-40, Y17D7B.4, H25K10.2, pqn-62, eif-2gamma, C34C12.9, F44B9.2, sams-5,
C17E4.11, Y7A5A.11, pno-1, clec-232, F19F10.3, maph-1.3, mdt-20, dph-1, acp-1, ebp-1, F39E9.6, smg-7, acl-3, T03G6.3, lact-1, F26F4.6, smc-6, F42E11.3, T16A9.3, Y50D7A.10, aex-5, Y39B6A.13, D1086.8, B0001.3, W05H9.3,
nobh-1, Y54E10A.13, aakg-1, W08A12.2, smr-1, str-160, F45G2.8, mec-5, unc-132, T10B5.3, mup-2, hid-1, clec-49, ztf-17, K02D10.4, F45G2.9, zipt-15, ddn-1, F42C5.3, msrp-4, tkr-3, ZK354.3, hum-7, K07E8.6, F37H8.5,
rga-5, pus-1, F13B12.6, mec-6, zig-6, B0001.4, fbxa-3, sem-5, K07A12.1, C04H5.1, F58B3.4, parn-2, sir-2.1, tofu-5, coq-2, kca-1, fbxa-40, C56A3.5, fbxc-23, sir-2.4, F16H6.7, mig-18, thoc-3, rpc-11, C25G4.2,
pals-33, spp-15, C51E3.9, 2L52.1, C18B2.3, C24A8.5, atg-10, dyb-1, Y73B3A.4, set-31, C37A2.8, ZK354.2, syg-2, C17H12.11, elpc-2, ddx-27, mrpl-13, smu-2, T20D4.8, F40F8.5, cwn-2, snai-1, K11D12.12, xpo-7, F58E2.4,
prx-19, C05D12.3, H06I04.3, F42H10.3, txt-14, K08E7.8, C16A3.6, Y37E11B.2, ril-2, nep-2, pwp-1, W06A11.4, Y71A12B.12, C11H1.7, mig-6, clec-102, mrps-26

Genes expressed here: enriched, WBPaper00037950; WBPaper00051245 (39):
- tni-1 (Troponin I 1)
- del-10 (Degenerin-like protein del-10)
- cex-1 (Calexcitin-1)
- B0310.1 (uncharacterized protein)
- acs-16 (AMP-dependent synthetase/ligase domain-containing protein)
- unc-82 (Protein kinase domain-containing protein)
- W06A7.2 (uncharacterized protein)
- twk-18 (TWiK family of potassium channels protein 18)
- dlc-2 (putative dynein light chain 2, cytoplasmic)
- rrc-1 (GTPase-activating protein rrc-1)
- C32E12.4 (Ubiquitin carboxyl-terminal hydrolase)
- ikb-1 (Death domain-containing protein)
- sgn-1 (Sarcoglycan complex subunit protein)
- sgcb-1 (Beta-sarcoglycan)
- pcs-1 (Glutathione gamma-glutamylcysteinyltransferase)
- swan-2 (WD_REPEATS_REGION domain-containing protein)
- F33C8.4 (DUF7758 domain-containing protein)
- ZK1321.4 (PDZ domain-containing protein)
- Y116F11A.6 (CARD domain-containing protein)
- pqn-22 (ZM domain-containing protein;Zasp-like motif domain-containing protein)
- ttbk-7 (Protein kinase domain-containing protein)
- gldi-9 (Actin interacting protein 3-like C-terminal domain-containing protein)
- twk-8 (Potassium channel domain-containing protein)
- sorb-1 (SH3 domain-containing protein;Sorbin and SH3 domain-containing protein 1 homolog)
- C49A1.10 (MARVEL domain-containing protein)
- F36F2.1 (Actin-binding Rho-activating protein)
- C06A12.3 (GSKIP domain-containing protein)
- F41B4.1 (ZM domain-containing protein)
- cor-1 (Coronin-like protein cor-1)
- mxt-1 (Eukaryotic translation initiation factor 4E-binding protein Mextli homolog)
- F35F10.6 (DUF2470 domain-containing protein)
- gei-15 (GEX Interacting protein)
- Y69E1A.5 (Phosphatidylethanolamine-binding protein)
- ketn-1 (Kettin homolog)
- hpo-28 (Major sperm protein)
- T04B2.3 (Shieldin complex subunit 1)
- unc-95 (LIM domain-containing protein unc-95)
- F28H1.4 (MARVEL domain-containing protein)
- rsu-1 (Ras suppressor protein 1)

Genes expressed here: enriched, WBPaper00037950; WBPaper00061340 (47):
- C07D10.5 (PAP-associated domain-containing protein)
- C08F1.11 (DUF1624 domain-containing protein)
- C09D4.2 (DUF4773 domain-containing protein)
- C18A3.3 (putative rRNA-processing protein EBP2 homolog)
- D2045.9 (Glycosyltransferase 25 family member)
- dao-5 (Nucleolar protein dao-5)
- duxl-1 (Homeobox domain-containing protein)
- E01G4.5 (C2H2-type domain-containing protein)
- efhd-1 (EF-hand domain-containing protein)
- epi-1 (Laminin-like protein epi-1)
- F07H5.13 (uncharacterized protein)
- F10D2.10 (Hydrolase_4 domain-containing protein)
- F19B10.4 (Myosin-6-like)
- F53F10.1 (Coiled-coil domain-containing protein 102A)
- F55F8.2 (ATP-dependent RNA helicase)
- fkh-2 (Forkhead box protein fkh-2)
- hlh-1 (Myoblast determination protein 1 homolog)
- hst-3.1 (Sulfotransferase domain-containing protein)
- K07F5.14 (NUC153 domain-containing protein)
- K12H4.3 (Ribosome biogenesis protein BRX1 homolog)
- lam-1 (Laminin subunit beta-1)
- lam-2 (Laminin-like protein lam-2)
- let-268 (Procollagen-lysine,2-oxoglutarate 5-dioxygenase)
- lido-11 (LIn-8 Domain containing)
- lipl-7 (Lipase)
- lpd-2 (LiPid Depleted)
- M163.1 (uncharacterized protein)
- mig-14 (Protein wntless homolog)
- mnp-1 (Matrix non-peptidase homolog 1)
- pab-1 (Polyadenylate-binding protein)
- pat-9 (C2H2-type domain-containing protein;Zinc finger protein pat-9)
- R03E9.2 (Glycosyl hydrolase family 63 C-terminal domain-containing protein)
- rbd-1 (RRM domain-containing protein)
- rnst-2 (Ribonuclease T2 protein rnst-2)
- rpb-2 (DNA-directed RNA polymerase II subunit RPB2)
- rpoa-12 (DNA-directed RNA polymerase subunit)
- T02C1.1 (putative RING finger protein T02C1.1)
- T06E6.1 (WD repeat-containing protein 74)
- T09B4.8 (Alanine--glyoxylate aminotransferase 2, mitochondrial)
- T16G12.4 (DUF2700 domain-containing protein)
- tgt-2 (Queuine tRNA-ribosyltransferase accessory subunit 2)
- trm-1 (tRNA (guanine(26)-N(2))-dimethyltransferase)
- urb-1 (Nucleolar pre-ribosomal-associated protein 1 C-terminal domain-containing protein)
- wdr-46 (WD repeat-containing protein 46)
- Y61A9LA.10 (Bms1-type G domain-containing protein)
- ZK1127.5 (putative RNA 3'-terminal phosphate cyclase-like protein)
- ZK512.2 (ATP-dependent RNA helicase;putative ATP-dependent RNA helicase DDX55 homolog)

Genes expressed here: enriched, WBPaper00051245 (17):
zyx-1, T24B8.4, F43B10.1, arrd-13, alp-1, T15B12.1, D2063.1, F40A3.6, abts-3, cpna-2, pat-10, T12D8.9, T23B3.2, F21C10.7, tni-3, Y45F10B.13, arrd-22

Genes expressed here: enriched, WBPaper00061340 (250):
his-5, nrde-3, calu-1, K08H2.4, rpoa-49, sknr-1, rsd-2, B0281.5, rad-51, fbxc-39, epg-2, T16A1.10, T04D3.5, R03H10.1, T02G6.4, htz-1, F31E3.2, nol-58, his-3, Y46G5A.7, Y47H10A.2, btb-11, F40H3.6, fbxb-84, C08F1.10,
btb-6, hmg-1.1, zig-8, Y46G5A.39, F46H5.3, F36H5.17, mtcu-2, cht-1, his-7, Y116A8B.1, F45C12.17, tag-124, T27A1.3, sdz-16, his-6, gldi-11, ZK1053.4, F19B10.1, dhhc-1, C24H12.8, T28A11.22, pqn-75, epg-8, Y82E9BR.20, T11B7.1,
skr-7, T25G12.11, dpy-18, his-9, cya-1, fbxc-8, zip-7, txt-2, F36H5.13, F48E3.6, ssb-1, C05D9.3, mig-13, fbxb-11, F31D5.6, C01G6.3, ver-4, F54D5.17, skr-8, his-59, cyb-1, ceh-40, Y71F9AL.7, btb-10, cnt-2,
T25D1.1, atf-7, srlf-1, fbxc-26, K10D6.4, ogr-2, K12H6.7, C03D6.9, fbxb-40, iff-1, Y57A10C.1, tbx-9, fbxb-13, cdl-1, skr-12, R11A5.3, nath-10, atp-6, fbxb-59, her-1, T05H4.11, fbxb-42, ugt-29, Y37E3.30, fbxc-50,
fbxb-53, K02D3.1, mcm-7, F36H5.4, spp-10, F17A2.13, F58H1.7, M116.1, fbxc-34, Y46G5A.8, T12G3.2, T23C6.4, nurf-1, lgc-56, mca-1, F39F10.4, tbx-8, T05H10.4, skr-14, F49B2.3, pes-1, fbxb-75, efl-3, F44E5.15, dpyd-1,
C46C11.4, exos-8, ttr-50, fbxb-45, pdi-2, sto-1, C35E7.5, T05D4.2, W04H10.5, ver-3, H28G03.2, M03D4.4, fbxb-16, zeel-1, F49B2.7, cpd-2, dsl-2, cyb-3, die-1, fbxc-36, sre-54, his-40, fbxb-10, rbm-3.1, nucl-1,
lbp-1, tbx-11, pitr-1, skr-13, inx-3, npr-11, C06E1.1, fbxb-41, T28C6.10, jmjd-3.2, bet-2, sex-1, cav-1, lin-53, tag-196, Y42H9B.3, fbxb-104, Y73F8A.26, K04G2.10, inx-2, aqp-2, rbm-3.2, lig-1, ins-37, K12H6.6,
his-8, C08F1.6, cbs-1, spdl-1, F57G9.3, pxn-2, his-24, D2045.7, fbxb-48, W04A8.5, F44E5.3, T24C4.2, sul-2, F19B10.10, Y82E9BR.17, T28C6.11, hnd-1, fbxl-2, hil-2, his-68, sec-61.A, fbxc-40, Y82E9BR.1, T27A1.2, fbxb-15,
fbxc-24, scrt-1, fbxc-27, ced-11, his-31, btb-9, fbxc-37, fbxc-18, K05C4.3, mcm-5, Y38H6C.20, F19C6.4, fbxb-88, C33E10.1, Y47D3A.1, fbxb-99, C01G6.2, thk-1, fbxb-72, F53G2.1, sup-26, ced-9, F13H8.2, sdz-4, zip-9,
gcna-1, C40A11.2, Y15E3A.5, F52D2.6, sdz-31, Y47G6A.31, fbxc-12, let-716, ari-1.2, F36D3.1, hyl-2, T25E12.6, F54D5.5, his-32, ari-1.3, ceh-51, fkb-5, hrpa-2, lmp-1, his-60, crt-1, math-28, irx-1, Y41D4A.3, Y71F9AL.6

Further genes annotated to more specific terms (203):
mab-3, C12D8.21, slc-17.8, nas-39, Y9C2UA.1, elt-6, R06A10.4, gon-2, gpd-2, pck-2, F19C7.3, efn-2, tns-1, clec-12, E04F6.10, del-6, nhr-49, M7.12, M03E7.1, vab-7, fozi-1, mdh-1, plr-1, heh-1, cah-5,
Y71F9AR.2, T05A7.13, exc-5, test-1, C28A5.1, lev-11, egl-18, tsp-15, igcm-2, dim-1, ces-2, cpl-1, F57G12.1, ptr-12, E04F6.9, mlc-2, gana-1, R04B5.6, C16B8.4, Y41E3.6, F15B10.3, F21H7.3, F08G2.8, F13G3.10, icl-1,
lin-12, act-3, dhs-4, unc-130, tnt-3, unc-96, E01G4.3, let-381, pccb-1, Y73E7A.3, sri-19, grl-22, zoo-1, asd-2, ZC84.7, hsp-12.2, ZC449.5, agxt-1, ttr-35, ceh-76, unc-44, Y38F1A.1, nta-1, Y60A3A.21, unc-49,
act-1, zig-10, Y56A3A.7, glb-1, ref-1, gstk-2, C50F7.5, sem-2, C27B7.9, mom-2, dlc-1, T05C12.15, F13D12.5, gta-1, pha-4, exc-15, F23F1.6, M04G7.2, ttr-6, H31G24.3, Y97E10AR.2, ttr-24, attf-4, psa-3, mai-1,
unc-105, ckk-1, C02D5.2, pqn-24, cri-2, syg-1, clec-233, K11D9.3, Y32F6A.5, picc-1, tlp-1, C46C2.6, egl-5, ceeh-2, F48C5.2, D2007.1, F53B2.5, M60.4, W03G11.3, hlh-8, nid-1, zmp-1, F54D11.3, nob-1, ZK822.1,
anmt-3, nas-28, madd-2, ndx-1, memb-2, F10A3.11, ZK1240.3, D1022.5, F47B10.8, T05A7.11, ZC373.3, cey-1, Y57G11C.40, R09D1.13, nekl-2, ric-7, exl-1, F08G2.7, fbxa-72, glh-3, gst-22, math-4, gpd-3, bgal-1, sri-11,
dhs-29, clh-1, DH11.2, gly-4, unc-62, D1079.1, cwn-1, fkb-4, T13H5.1, rbm-26, rplp-1, asns-1, alh-8, twk-13, dpf-2, Y69E1A.4, Y55B1BR.6, T02G5.14, act-4, zipt-16, ldh-1, unc-89, H12D21.9, phy-2, T21B10.4,
fkh-4, hil-5, spv-1, bro-1, srx-118, Y43F8B.1, srp-1, unc-54, Y73B3A.1, R144.3, pck-1, M04F3.5, T05A7.1, hcp-3, ceh-13, rpl-7A, lec-2, Y82E9BR.6, ttr-16, ZC21.6, srab-4, sfxn-5, micu-3, pal-1, atf-4,
ins-6, C48B6.9, unc-68

Structure: body wall muscle cell
type of 95 cells that make up muscles of the body wall.
Identifier: WBbt:0006804
Parent terms: is a striated muscle; is a body muscle cell
Child terms with annotated genes: body wall muscle cell from AB lineage (7); body wall muscle cell from C lineage (303); body wall muscle cell from D lineage (8); body wall muscle cell from MS lineage (313); body wall muscle cell from M lineage (6); dorsal body wall muscle (321); ventral body wall muscle (456)
